Organism: Rattus norvegicus
Source: miEAA, GO Annotations indirect mature

microRNAs (59):
rno-let-7a-5p, rno-miR-1-3p, rno-miR-101a-3p, rno-miR-103-3p, rno-miR-107-3p, rno-miR-124-3p, rno-miR-127-3p, rno-miR-128-3p, rno-miR-132-3p, rno-miR-133a-3p, rno-miR-133a-5p, rno-miR-133b-3p, rno-miR-135a-5p, rno-miR-138-5p, rno-miR-140-5p, rno-miR-141-3p, rno-miR-145-5p, rno-miR-146a-5p, rno-miR-146b-5p, rno-miR-17-5p, rno-miR-181a-5p, rno-miR-182, rno-miR-18a-5p, rno-miR-190a-5p, rno-miR-192-5p,
rno-miR-195-5p, rno-miR-19b-3p, rno-miR-200a-3p, rno-miR-200b-3p, rno-miR-200c-3p, rno-miR-203a-3p, rno-miR-206-3p, rno-miR-208b-3p, rno-miR-21-5p, rno-miR-212-3p, rno-miR-215, rno-miR-23b-5p, rno-miR-27a-3p, rno-miR-27a-5p, rno-miR-27b-3p, rno-miR-290, rno-miR-29a-3p, rno-miR-30a-5p, rno-miR-30b-5p, rno-miR-30c-5p, rno-miR-31a-5p, rno-miR-338-3p, rno-miR-34a-5p, rno-miR-363-3p, rno-miR-383-5p,
rno-miR-429, rno-miR-433-3p, rno-miR-503-5p, rno-miR-7a-5p, rno-miR-7b, rno-miR-93-5p, rno-miR-96-5p, rno-miR-98-5p, rno-miR-9a-5p

microRNA set: RNA polymerase II cis-regulatory region sequence-specific DNA binding (GO:0000978)
